developmental disorder of mental health
Caenorhabditis elegans, Alliance of Genome Resources disease annotations

A disease of mental health that occur during a child's developmental period between birth and age 18 resulting in retarding of the child's psychological or physical development.

Identifier: DOID:0060037
Parent terms: is a disease of mental health
Child terms with annotated genes: specific developmental disorder (795); pervasive developmental disorder (196)
Further genes annotated only to more specific terms: 877
Evidence codes: IEA electronic annotation; IMP mutant phenotype

Associated genes (21):
- gab-1 (Gamma-aminobutyric acid receptor subunit beta): implicated via orthology, IEA based on Lcch3 (Dme)
- cap-1 (F-actin-capping protein subunit alpha): implicated via orthology, IEA based on CAPZA2 (Hsa)
- lin-59 (putative histone-lysine N-methyltransferase lin-59): implicated via orthology, IEA based on ash1 (Dme)
- hpo-29 (N-alpha-acetyltransferase 16, NatA auxiliary subunit): implicated via orthology, IEA based on Naa15-16 (Dme)
- tkr-2 (G-protein coupled receptors family 1 profile domain-containing protein): implicated via orthology, IEA based on TACR1 (Hsa)
- gex-3 (Membrane-associated protein gex-3): implicated via orthology, IEA based on Hem (Dme)
- tkr-1 (putative G-protein coupled receptor tkr-1): implicated via orthology, IEA based on TACR1 (Hsa)
- ssl-1 (Helicase ssl-1): implicated via orthology, IEA based on dom (Dme)
- nduf-7 (putative NADH dehydrogenase): implicated via orthology, IEA based on NDUFS7 (Hsa)
- dlg-1 (Disks large homolog 1): implicated via orthology, IEA based on dlg1 (Dme)
- spat-3 (E3 ubiquitin-protein ligase RING2 homolog spat-3): implicated, IMP PMID:29386386
- nmr-2 (Ionotropic glutamate receptor C-terminal domain-containing protein;PBPe domain-containing protein): implicated via orthology, IEA based on Nmdar2 (Dme)
- rnt-1 (Runt-related transcription factor rnt-1): implicated via orthology, IEA based on RUNX3 (Hsa)
- exos-4.1 (Putative exosome complex component RRP41): implicated via orthology, IEA based on SKI6 (Sce)
- gap-2 (Ras GTPase-activating protein gap-2): implicated via orthology, IEA based on raskol (Dme)
- plx-2 (Plexin-2): implicated via orthology, IEA based on PlexB (Dme)
- hlh-2 (Helix-loop-helix protein hlh-2): implicated via orthology, IEA based on da (Dme)
- gyf-1 (GYF domain-containing protein gyf-1): implicated via orthology, IEA based on Gyf (Dme)
- gei-8 (Nuclear receptor corepressor 1): implicated via orthology, IEA based on Smr (Dme)
- par-3 (PDZ domain-containing protein;Partitioning defective protein 3): implicated via orthology, IEA based on baz (Dme)
- sin-3 (Paired amphipathic helix protein sin-3): implicated via orthology, IEA based on Sin3A (Dme)
